# lipid catabolic process

Organism: Sus scrofa
Source: Gene Ontology annotations
Aspect: biological process
Evidence codes: IBA biological aspect of ancestor; IEA electronic annotation; IMP mutant phenotype; ISS sequence or structural similarity

The chemical reactions and pathways resulting in the breakdown of lipids, compounds soluble in an organic solvent but not, or sparingly, in an aqueous solvent.

Genes annotated directly (5):
- LIPH (lipase H): involved in, IBA; IEA
- SAA2 (serum amyloid A-2 protein): involved in, IMP (occurs in adipocyte) PMID:21701568
- LIPE (lipase E, hormone sensitive type): involved in, IEA; ISS
- PLIN1 (perilipin 1): involved in, IBA
- PLA1A (phospholipase A1 member A): involved in, IBA

Genes annotated directly: involved in, IEA (54):
ABHD15, APOA4, APOC2, CDT1, CLPS, CLPSL2, CYP1B1, LIPI, LPL, OC90, P04416, PLA2G10, PLA2G12A, PLA2G12B, PLA2G1B, PLA2G2A, PLA2G2C, PLA2G2D, PLA2G2E, PLA2G2F, PLA2G4A, PLA2G4B, PLA2G4D, PLA2G4E, PLA2G4F,
PLA2G5, PLA2G6, PLCB1, PLCB2, PLCB3, PLCB4, PLCD1, PLCD3, PLCE1, PLCG1, PLCG2, PLCH1, PLCH2, PLCL1, PLCL2, PLCXD2, PLCXD3, PLCZ1, PNLIPRP2, PNPLA1, PNPLA2, PNPLA3, PNPLA4, PNPLA6, PNPLA7,
PNPLA8, PPT1, SIRT2, SMPDL3B

Further genes annotated to more specific terms (142):
ABCD1, ABCD2, ABCD3, ABCD4, ABHD1, ABHD12, ABHD12B, ABHD16A, ABHD16B, ABHD2, ABHD3, ABHD6, ACAD10, ACAD11, ACADL, ACADM, ACADS, ACADVL, ACAT1, ACER1, ACER2, ACOT8, ACOX1, ACOX2, ACOX3,
ACOXL, ADTRP, AKR1D1, ANGPTL3, APOA5, APOC3, ASAH1, ASAH2, AUH, BCO1, BCO2, BDH2, CES1, CHKB, CPT1A, CPT1B, CPT1C, CPT2, CROT, CYP1A2, CYP24A1, CYP26A1, CYP26B1, CYP26C1, CYP27A1,
CYP2W1, CYP46A1, CYP7A1, DAGLA, DECR1, DECR2, DGKD, DPEP1, DPEP2, ECH1, ECHS1, ECI1, ECI2, EHHADH, ENPP2, ETFB, FAAH, FABP4, FGF23, FITM2, GALC, GBA1, GBA2, GBA3, GCDH,
GDPD1, GDPD3, GLA, GLB1, GLYATL2, GM2A, GPCPD1, GPIHBP1, HACL1, HADH, HADHA, HADHB, HAO1, HEXA, HEXB, HSD11B1, HSD17B10, HSD17B11, HSD17B4, HSD17B6, LIPC, LIPG, LOC100525350, LOC100623616, LOC100736962,
LPIN2, LPIN3, LYPLA2, MATCAP2, METTL1, MGLL, MMUT, MTLN, NAGA, NEU1, NEU2, NEU3, NEU4, NUDT19, NUDT7, NUDT8, OXCT1, PCCA, PCCB, PEX2, PHYH, PLA2G15, PLD1, PLD2, PLPP1,
PLPP6, PNLIP, PNLIPRP1, PNLIPRP3, PPARD, PRDX6, SGPL1, SMPD1, SMPD2, SMPD3, SMPD5, SMPDL3A, SPP1, SULT1E1, SYNJ1, VPS54, YWHAH

Identifier: GO:0016042
Synonyms: lipid breakdown; lipid catabolism; lipid degradation; lipolysis
Parent terms: is a lipid metabolic process; is a catabolic process
Child terms with annotated genes: steroid catabolic process (15); isoprenoid catabolic process (8); fatty acid catabolic process (55); lipopolysaccharide catabolic process (1); phospholipid catabolic process (37); glycolipid catabolic process (14); sphingolipid catabolic process (25); glycerolipid catabolic process (44); fatty acid derivative catabolic process (12)
